# Drusen

Organism: Homo sapiens
Source: Human Phenotype Ontology gene annotations

Drusen (singular, 'druse') are tiny yellow or white accumulations of extracellular material (lipofuscin) that build up in the Bruch membrane of the eye.

Genes with this phenotype in their diseases (11):
- ALMS1 (ALMS1 centrosome and basal body associated protein): Alström syndrome (ORPHA:64, occasional)
- C1QTNF5 (C1q and TNF related 5): Late-onset retinal degeneration (ORPHA:67042, frequent)
- CFH (complement factor H): basal laminar drusen (OMIM:126700)
- CFI (complement factor I): age related macular degeneration 13 (OMIM:615439)
- CTNNA1 (catenin alpha 1): patterned macular dystrophy 2 (OMIM:608970)
- ESPN (espin): Usher syndrome, type 1M (OMIM:618632, 5/5)
- FBLN5 (fibulin 5): macular degeneration, age-related, 3 (OMIM:608895)
- GUCA1A (guanylate cyclase activator 1A): Central areolar choroidal dystrophy (ORPHA:75377, occasional)
- GUCY2D (guanylate cyclase 2D, retinal): Central areolar choroidal dystrophy (ORPHA:75377, occasional)
- IMPG1 (interphotoreceptor matrix proteoglycan 1): vitelliform macular dystrophy 4 (OMIM:616151)
- PRPH2 (peripherin 2): vitelliform macular dystrophy 3 (OMIM:608161); Central areolar choroidal dystrophy (ORPHA:75377, occasional)

Further genes annotated to more specific terms (121):
- HMCN1 (hemicentin 1)
- IFT43 (intraflagellar transport 43)
- ARHGEF18 (Rho/Rac guanine nucleotide exchange factor 18)
- BEST1 (bestrophin 1)
- CABP4 (calcium binding protein 4)
- RNU4-2 (RNA, U4 small nuclear 2)
- RNU6-1 (RNA, U6 small nuclear 1)
- FAM161A (FAM161 centrosomal protein A)
- ROM1 (retinal outer segment membrane protein 1)
- NRL (neural retina leucine zipper)
- CA4 (carbonic anhydrase 4)
- DHDDS (dehydrodolichyl diphosphate synthase subunit)
- HGSNAT (heparan-alpha-glucosaminide N-acetyltransferase)
- PRPF6 (pre-mRNA processing factor 6)
- APOE (apolipoprotein E)
- PRPF4 (pre-mRNA splicing tri-snRNP complex factor PRPF4)
- TM2D3 (TM2 domain containing 3)
- MERTK (MER proto-oncogene, tyrosine kinase)
- PRPF3 (pre-mRNA processing factor 3)
- RPE65 (retinoid isomerohydrolase RPE65)
- PDE6B (phosphodiesterase 6B)
- BBS1 (Bardet-Biedl syndrome 1)
- KCNJ13 (potassium inwardly rectifying channel subfamily J member 13)
- UNC119 (unc-119 lipid binding chaperone)
- RNU6-8 (RNA, U6 small nuclear 8)
- SPATA7 (spermatogenesis associated 7)
- AHI1 (Abelson helper integration site 1)
- ZNF408 (zinc finger protein 408)
- IMPG2 (interphotoreceptor matrix proteoglycan 2)
- KIAA1549 (KIAA1549)
- TTC8 (tetratricopeptide repeat domain 8)
- IFT140 (intraflagellar transport 140)
- KLHL7 (kelch like family member 7)
- CEP290 (centrosomal protein 290)
- CDHR1 (cadherin related family member 1)
- ABCA4 (ATP binding cassette subfamily A member 4)
- EFEMP1 (EGF-like fibulin extracellular matrix protein 1)
- RP1L1 (RP1 like 1)
- COQ8B (coenzyme Q8B)
- FSCN2 (fascin actin-bundling protein 2, retinal)
- REEP6 (receptor accessory protein 6)
- SEMA4A (semaphorin 4A)
- LRAT (lecithin retinol acyltransferase)
- USP45 (ubiquitin specific peptidase 45)
- OFD1 (OFD1 centriole and centriolar satellite protein)
- ABCC6 (ATP binding cassette subfamily C member 6)
- TUB (TUB bipartite transcription factor)
- MFRP (membrane frizzled-related protein)
- IMPDH1 (inosine monophosphate dehydrogenase 1)
- ZNF513 (zinc finger protein 513)
- PRCD (photoreceptor disc component)
- AIPL1 (AIP like 1 HSP90 co-chaperone)
- CRX (cone-rod homeobox)
- CFHR3 (complement factor H related 3)
- CC2D2A (coiled-coil and C2 domain containing 2A)
- CFAP20 (cilia and flagella associated protein 20)
- RHO (rhodopsin)
- SCAPER (S-phase cyclin A associated protein in the ER)
- CFHR1 (complement factor H related 1)
- POMGNT1 (protein O-linked mannose N-acetylglucosaminyltransferase 1 (beta 1,2-))
- RDH12 (retinol dehydrogenase 12)
- XYLT1 (xylosyltransferase 1)
- RP1 (RP1 axonemal microtubule associated)
- IDH3A (isocitrate dehydrogenase (NAD(+)) 3 catalytic subunit alpha)
- ARL6 (ARF like GTPase 6)
- RP2 (RP2 activator of ARL3 GTPase)
- TUBB4B (tubulin beta 4B class IVb)
- OTX2 (orthodenticle homeobox 2)
- RNU6-9 (RNA, U6 small nuclear 9)
- HKDC1 (hexokinase domain containing 1)
- AHR (aryl hydrocarbon receptor)
- PCYT1A (phosphate cytidylyltransferase 1A, choline)
- IFT88 (intraflagellar transport 88)
- CERKL (CERK like autophagy regulator)
- NEK2 (NIMA related kinase 2)
- RD3 (RD3 regulator of GUCY2D)
- CNGB1 (cyclic nucleotide gated channel subunit beta 1)
- CNGA1 (cyclic nucleotide gated channel subunit alpha 1)
- SAG (S-antigen visual arrestin)
- RPGRIP1 (RPGR interacting protein 1)
- RGR (retinal G protein coupled receptor)
- RBP3 (retinol binding protein 3)
- DHX38 (DEAH-box helicase 38)
- TULP1 (TUB like protein 1)
- KIZ (kizuna centrosomal protein)
- IQCB1 (IQ motif containing B1)
- PROM1 (prominin 1)
- SLC7A14 (solute carrier family 7 member 14)
- XYLT2 (xylosyltransferase 2)
- NMNAT1 (nicotinamide nucleotide adenylyltransferase 1)
- SAXO6 (stabilizer of axonemal microtubules 6)
- RLBP1 (retinaldehyde binding protein 1)
- MAK (male germ cell associated kinase)
- IDH3B (isocitrate dehydrogenase (NAD(+)) 3 non-catalytic subunit beta)
- CRB1 (crumbs cell polarity complex component 1)
- GDF6 (growth differentiation factor 6)
- TMEM98 (transmembrane protein 98)
- TOPORS (TOP1 binding arginine/serine rich protein, E3 ubiquitin ligase)
- ARL3 (ARF like GTPase 3)
- SNRNP200 (small nuclear ribonucleoprotein U5 subunit 200)
- BBS2 (Bardet-Biedl syndrome 2)
- ARL2BP (ARF like GTPase 2 binding protein)
- PCARE (photoreceptor cilium actin regulator)
- RP9 (RP9 pre-mRNA splicing factor)
- USH2A (usherin)
- EYS (EGF-like photoreceptor maintenance factor)
- NR2E3 (nuclear receptor subfamily 2 group E member 3)
- TMEM216 (transmembrane protein 216)
- PRPF31 (pre-mRNA processing factor 31)
- CFAP418 (cilia and flagella associated protein 418)
- RPGR (retinitis pigmentosa GTPase regulator)
- AGBL5 (AGBL carboxypeptidase 5)
- PDE6A (phosphodiesterase 6A)
- IFT172 (intraflagellar transport 172)
- GUCA1B (guanylate cyclase activator 1B)
- LCA5 (lebercilin LCA5)
- RNU6-2 (RNA, U6 small nuclear 2)
- FSD1L (fibronectin type III and SPRY domain containing 1 like)
- PRPF8 (pre-mRNA processing factor 8)
- PDE6G (phosphodiesterase 6G)
- CLRN1 (clarin 1)

Identifier: HP:0011510
Parent terms: is a Yellow/white retinal lesion
Child terms with annotated genes: Optic disc drusen (119); Macular drusen (8)
